Transcription factor: Dmel\CG6276 (uncharacterized protein)
Species: Drosophila melanogaster
Database: TFLink, small- and large-scale evidence

Targets (11):
Fkbp14, CG34352-RA, Keap1, mgl, alc, CG8788, CG4586, CG34339-RB, CG44286, Setd3, CG4496
